# cilium movement

Organism: Gallus gallus
Source: Gene Ontology annotations
Aspect: biological process
Evidence codes: IBA biological aspect of ancestor; IEA electronic annotation; ISS sequence or structural similarity

The directed, self-propelled movement of a cilium.

Genes annotated directly (4):
- WDR78 (WD repeat domain 78): involved in, IBA; IEA
- TTC29 (tetratricopeptide repeat domain 29): involved in, IBA; IEA
- LOC107049033 (radial spoke head protein 4 homolog A-like): involved in, IBA; IEA
- CFAP65 (cilia and flagella associated protein 65): involved in, IEA; ISS

Genes annotated directly: involved in, IEA (12):
CCDC103 CCDC39 CFAP221 CFAP43 DNAAF1 DNAAF4 DNAAF5 DNAH1 DNAH9 LRRC6 PIERCE1 PIH1D3

Genes annotated directly: involved in, IBA (7):
- DNAI1 (dynein axonemal intermediate chain 1)
- CCDC63 (coiled-coil domain containing 63)
- CFAP70 (cilia and flagella associated protein 70)
- HYDIN (HYDIN, axonemal central pair apparatus protein)
- LOC107055082 (cytochrome b5 domain-containing protein 1-like)
- DNAI2 (dynein axonemal intermediate chain 2)
- NME5 (NME/NM23 family member 5)

Further genes annotated to more specific terms (65):
ADCY3, ARMC2, ATP2B4, C1HXORF59, CCDC146, CCDC40, CEP131, CEP78, CFAP107, CFAP161, CFAP20, CFAP206, CFAP44, CFAP45, CFAP54, CFAP58, CFAP61, CFAP68, CFAP77, CFAP97D1, CIMIP2C, DDO, DDX4, DNAAF2, DNAH12,
DNAH3, DNAH5L, DNAH8, DNALI1, DRC7, DUSP3, DZIP1, EFHB, EFHC2, ENKUR, GAS8, IFT81, IQCG, IQUB, LRRC23, LRRC46, LZTFL1, MAFIP, MEIG1, MNS1, NME7, OFD1, RIBC2, SPACA9, SPAG17,
SPAG8, SPEF2, SPMIP6, TCTE1, TEKT1, TEKT2, TEKT3, TEKT5, TENT5C, TPGS1, TTC12, TTLL1, TTLL5, WDR63, ZMYND12

Identifier: GO:0003341
Synonyms: microtubule-based flagellum movement
Parent terms: is a microtubule-based movement
Child terms with annotated genes: epithelial cilium movement involved in extracellular fluid movement (7); cilium movement involved in cell motility (69)
